eggshell chorion gene amplification
Drosophila melanogaster, Gene Ontology annotations

Amplification by up to 60-fold of the loci containing the chorion gene clusters. Amplification is necessary for the rapid synthesis of chorion proteins by the follicle cells, and occurs by repeated firing of one or more origins located within each gene cluster.

Identifier: GO:0007307
Parent terms: is a DNA amplification; is a cellular process involved in reproduction in multicellular organism; part of egg chorion assembly
Aspect: biological process
Evidence codes: IC inferred by curator; IDA direct assay; IGI genetic interaction; IMP mutant phenotype; TAS traceable author statement

Genes annotated directly (23):
- geminin (geminin): involved in, TAS PMID:14616073
- mip40 (Myb-interacting protein 40): involved in, IC PMID:12490953
- Cul4 (Cullin 4): involved in, IDA PMID:19531585
- Rbf (Retinoblastoma-family protein): involved in, TAS PMID:12815720; TAS PMID:14616073
- pic (piccolo): involved in, IDA PMID:19531585
- chif (chiffon): involved in, IMP PMID:10477296; IMP PMID:14723854; IMP PMID:15105371; IMP PMID:25451925
- Dp (DP transcription factor): involved in, TAS PMID:14616073
- mip120 (Myb-interacting protein 120): involved in, IC PMID:12490953
- RecQ4 (RecQ4 helicase): involved in, IMP PMID:18755177
- Caf1-55 (Chromatin assembly factor 1, p55 subunit): involved in, IC PMID:12490953
- dup (double parked): involved in, TAS PMID:14616073
- ttk (tramtrack): involved in, IMP PMID:25786856
- CycE (Cyclin E): involved in, IMP PMID:9499407
- hd (humpty dumpty): involved in, IMP PMID:15854909
- mir-318 (mir-318 stem loop): involved in, IMP PMID:25786856
- mip130 (Myb-interacting protein 130): involved in, IC PMID:12490953
- Cdc7 (Cdc7 kinase): involved in, IMP PMID:25451925
- Myb (Myb oncogene-like): involved in, IMP PMID:12490953; TAS PMID:14616073
- mir-7 (mir-7 stem loop): involved in, IGI with ttk PMID:23325762; IMP PMID:23325762
- E2f1 (E2F transcription factor 1): involved in, TAS PMID:12815720; TAS PMID:14616073
- Mcm6 (Minichromosome maintenance 6): involved in, IMP PMID:14723854
- PCNA (Proliferating cell nuclear antigen): involved in, TAS PMID:14616073
- Orc2 (Origin recognition complex subunit 2): involved in, IMP PMID:15105371
